Gene set: MP_CORTICAL_RENAL_GLOMERULOPATHIES
Species: Mus musculus
Database: MSigDB 2026.2.Mm, Mammalian Phenotype Ontology
Description: any disease of the capillary plexus in the kidney cortex
Exact source: MP:0000523

Members (152):
Abca1 Actn4 Adm Ank1 Apcs Arhgdia Ash1l B4galt1 Bcl2 Bcl2l11 Bsg C1galt1 C1qa C3 C4b Ccni Ccr1 Cd151 Cd1d1 Cd2ap Cd72 Cdkn1a Cdkn1c Cdkn2c Cebpb
Cfh Chd2 Clu Col4a3 Col4a4 Col4a5 Coro1a Crim1 Dkc1 Dnase1 Dtx1 E2f2 Ermp1 Esr1 F2rl1 Fam210b Fas Fasl Fcgr2b Fen1 Fgl2 Fras1 Gadd45a Gadd45b Gas6
Gata5 Glis2 Gnb1l Gne Golm1 Gprc5a Gpx7 Grk6 Grm1 Gstk1 Gt(ROSA)26Sor Hgsnat Hmox1 Hprt1 Hr Ifih1 Ifng Ikzf3 Il12rb2 Ins2 Itga1 Lamb2 Lat Lbr Lcat
Lep Lepr Lpo Lyn Mafb Magi2 Man2a1 Mark2 Met Mgat2 Mpv17 Mta2 Mtss1 Mtus1 Myh9 Myo1e Myo9a Nfe2l2 Nos3 Nphp1 Nphs2 Pdcd1 Pdgfb Pdgfrb Pdss2
Pgm3 Pik3c2a Pkn1 Plcg2 Polb Prdx6 Prkcd Prkdc Ptgs2 Ptpn22 Ptprc Rasgrp1 Rassf5 Rc3h1 Relb Ren1 Ret Rhpn1 Ro60 Rpl22 Rrm2b Rtn3 Scarf1 Scgb1a1 Sctr
Serpine1 Sirt1 Socs1 Spta1 Sptb Syk Tal1 Tank Tk1 Tlr7 Tlr8 Tnfaip2 Tnfrsf13b Tnip1 Tns1 Tns2 Top3b Traf3ip2 Trex1 Trpv1 Tusc2 Umod Unc93b1 Vegfa Was
Wipf1 Wt1
